# axo-dendritic protein transport

Organism: Rattus norvegicus
Source: Gene Ontology annotations
Aspect: biological process
Evidence codes: IEA electronic annotation; IMP mutant phenotype; ISO sequence orthology

The directed movement of proteins along microtubules in neuron projections.

Genes annotated directly (4):
- Bloc1s6 (biogenesis of lysosomal organelles complex 1 subunit 6): involved in, IEA
- Dtnbp1 (dystrobrevin binding protein 1): involved in, ISO
- Mecp2 (methyl CpG binding protein 2): involved in, ISO
- Myo5a (myosin VA): involved in, IMP PMID:24637809

Further genes annotated to more specific terms (10):
- Cttn (cortactin)
- Dlg2 (discs large MAGUK scaffold protein 2)
- Hspb1 (heat shock protein family B (small) member 1)
- Kif5a (kinesin family member 5A)
- Kif5b (kinesin family member 5B)
- Kif5c (kinesin family member 5C)
- Map1a (microtubule-associated protein 1A)
- Mapk8ip3 (mitogen-activated protein kinase 8 interacting protein 3)
- Neto1 (neuropilin and tolloid like 1)
- Rab27b (RAB27B, member RAS oncogene family)

Identifier: GO:0099640
Parent terms: is a axo-dendritic transport; is a protein transport along microtubule
Child terms with annotated genes: anterograde axonal protein transport (9); retrograde axonal protein transport (3)
